# brain small vessel disease 3

Organism: Xenopus tropicalis
Source: Alliance of Genome Resources disease annotations
Evidence codes: IEA electronic annotation

A brain small vessel disease characterized by impaired basement membrane morphology resulting in increased fragility of cerebral blood vessels and an increased risk of intracranial bleeds of variable severity that has material basis in homozygous or compound heterozygous mutation in the COLGALT1 gene on chromosome 19p13.11.

Associated genes (1):
- colgalt1 (collagen beta(1-O)galactosyltransferase 1): implicated via orthology, IEA based on COLGALT1 (Hsa)

Identifier: DOID:0112315
Synonyms: BSVD3; COLGALT1-RELATED CONDITION
Parent terms: is a autosomal recessive disease; is a brain small vessel disease
